# muscular dystrophy-dystroglycanopathy type B14

Organism: Mus musculus
Source: Alliance of Genome Resources disease annotations
Evidence codes: IEA electronic annotation

A muscular dystrophy-dystroglycanopathy type B that has material basis in homozygous or compound heterozygous mutation in the GMPPB gene on chromosome 3p21.31.

Associated genes (1):
- Gmppb (GDP-mannose pyrophosphorylase B): implicated via orthology, IEA based on GMPPB (Hsa)

Identifier: DOID:0112377
Synonyms: congenital muscular dystrophy, GMPPB-related; MDDGB14; Muscular Dystrophy-Dystroglycanopathy (Congenital with Impaired Intellectual Development), type B, 14; MUSCULAR DYSTROPHY-DYSTROGLYCANOPATHY (CONGENITAL WITH INTELLECTUAL DISABILITY), TYPE B14; muscular dystrophy-dystroglycanopathy (congenital with mental retardation), type B, 14
Parent terms: is a autosomal recessive limb-girdle muscular dystrophy; is a muscular dystrophy-dystroglycanopathy type B; is a intellectual disability
